Organism: Xenopus tropicalis
Source: Gene Ontology annotations
Aspect: molecular function
Evidence codes: IBA biological aspect of ancestor; IEA electronic annotation

Genes annotated directly (2):
- mbd4 (methyl-CpG binding domain 4, DNA glycosylase): enables, IEA
- tdg (thymine DNA glycosylase): enables, IBA

GO term: pyrimidine-specific mismatch base pair DNA N-glycosylase activity
Catalysis of the removal of mismatched pyrimidine bases in DNA. Enzymes with this activity recognize and remove pyrimidines present in mismatches by cleaving the N-C1' glycosidic bond between the target damaged DNA base and the deoxyribose sugar. The reaction releases a free base and leaves an apyrimidinic (AP) site.
Identifier: GO:0008263
Synonyms: G/T-mismatch-specific thymine-DNA glycosylase activity
Parent terms: is a mismatch base pair DNA N-glycosylase activity
Child terms with annotated genes: G/T mismatch-specific thymine-DNA glycosylase activity (1)
